Organism: Mus musculus
Source: Gene Ontology annotations
Aspect: biological process
Evidence codes: IEA electronic annotation; ISO sequence orthology

Genes annotated directly (1):
- Prkar1b (protein kinase, cAMP dependent regulatory, type I beta): involved in, ISO; IEA

Further genes annotated to more specific terms (11):
Drd2, Mef2c, Crh, Npas2, Penk, Grpr, Grp, Ucn, Gja1, Cck, Cckbr

GO term: positive regulation of fear response
Any process that activates or increases the frequency, rate or extent of fear response.
Identifier: GO:1903367
Synonyms: positive regulation of physiological fear response; up regulation of fear response; up regulation of physiological fear response; up-regulation of fear response; up-regulation of physiological fear response; upregulation of fear response
Parent terms: is a positive regulation of response to stimulus; is a positive regulation of multicellular organismal process; is a regulation of fear response
Regulates: positively regulates fear response
Child terms with annotated genes: positive regulation of behavioral fear response (11)
